Choreoathetosis
Homo sapiens, Harmonizome dataset DisGeNET Gene-Disease Associations

Involuntary movements characterized by both athetosis (inability to sustain muscles in a fixed position) and chorea (widespread jerky arrhythmic movements). (Human Phenotype Ontology, HP_0001266)

Link: https://www.disgenet.org/browser/0/1/0/C1970269
Set type: disease
Association: gene-disease associations curated from genetic association studies
Measurement: genetic association by data aggregation from genome-wide association and other genetic association studies

Genes (100):
- ADAR (adenosine deaminase RNA specific)
- AP1S2 (adaptor related protein complex 1 subunit sigma 2)
- APTX (aprataxin)
- ARX (aristaless related homeobox)
- ATM (ATM serine/threonine kinase)
- ATN1 (atrophin 1)
- ATP1A2 (ATPase Na+/K+ transporting subunit alpha 2)
- ATP1A3 (ATPase Na+/K+ transporting subunit alpha 3)
- ATP8A2 (ATPase phospholipid transporting 8A2)
- CACNA1A (calcium voltage-gated channel subunit alpha1 A)
- CACNA1B (calcium voltage-gated channel subunit alpha1 B)
- CACNA1C (calcium voltage-gated channel subunit alpha1 C)
- CASK (calcium/calmodulin dependent serine protein kinase)
- CDKL5 (cyclin dependent kinase like 5)
- CLPB (ClpB family mitochondrial disaggregase)
- DCAF17 (DDB1 and CUL4 associated factor 17)
- DDC (dopa decarboxylase)
- DLAT (dihydrolipoamide S-acetyltransferase)
- ELP2 (elongator acetyltransferase complex subunit 2)
- ERCC2 (ERCC excision repair 2, TFIIH core complex helicase subunit)
- ERCC6 (ERCC excision repair 6, chromatin remodeling factor)
- FRRS1L (ferric chelate reductase 1 like)
- FSIP1 (fibrous sheath interacting protein 1)
- FTL (ferritin light chain)
- GCDH (glutaryl-CoA dehydrogenase)
- GCH1 (GTP cyclohydrolase 1)
- GJC2 (gap junction protein gamma 2)
- GLDC (glycine decarboxylase)
- GNAO1 (G protein subunit alpha o1)
- GNAS (GNAS complex locus)
- GTPBP2 (GTP binding protein 2)
- GUF1 (GTP binding elongation factor GUF1)
- HPRT1 (hypoxanthine phosphoribosyltransferase 1)
- HSD17B10 (hydroxysteroid 17-beta dehydrogenase 10)
- HSPD1 (heat shock protein family D (Hsp60) member 1)
- IREB2 (iron responsive element binding protein 2)
- IRF2BPL (interferon regulatory factor 2 binding protein like)
- KCNA1 (potassium voltage-gated channel subfamily A member 1)
- KCNA5 (potassium voltage-gated channel subfamily A member 5)
- KCNA6 (potassium voltage-gated channel subfamily A member 6)
- KCNQ2 (potassium voltage-gated channel subfamily Q member 2)
- KCNQ3 (potassium voltage-gated channel subfamily Q member 3)
- KMT2B (lysine methyltransferase 2B)
- LRP2 (LDL receptor related protein 2)
- MBIP (MAP3K12 binding inhibitory protein 1)
- MCF2L (MCF.2 cell line derived transforming sequence like)
- MECP2 (methyl-CpG binding protein 2)
- MICOS13 (mitochondrial contact site and cristae organizing system subunit 13)
- MIPEP (mitochondrial intermediate peptidase)
- MMUT (methylmalonyl-CoA mutase)
- MRPS34 (mitochondrial ribosomal protein S34)
- MT-ATP6 (mitochondrially encoded ATP synthase 6)
- NADK2 (NAD kinase 2, mitochondrial)
- NDUFA1 (NADH:ubiquinone oxidoreductase subunit A1)
- NDUFA13 (NADH:ubiquinone oxidoreductase subunit A13)
- NDUFA9 (NADH:ubiquinone oxidoreductase subunit A9)
- NDUFAF5 (NADH:ubiquinone oxidoreductase complex assembly factor 5)
- NEUROD2 (neuronal differentiation 2)
- NFKBIA (NFKB inhibitor alpha)
- NKX2-1 (NK2 homeobox 1)
- NUP62 (nucleoporin 62)
- OPA3 (outer mitochondrial membrane lipid metabolism regulator OPA3)
- PANK2 (pantothenate kinase 2)
- PAX8 (paired box 8)
- PAX9 (paired box 9)
- PDE10A (phosphodiesterase 10A)
- PDHA1 (pyruvate dehydrogenase E1 subunit alpha 1)
- PIGN (phosphatidylinositol glycan anchor biosynthesis class N)
- PIGP (phosphatidylinositol glycan anchor biosynthesis class P)
- PIGQ (phosphatidylinositol glycan anchor biosynthesis class Q)
- PIK3R5 (phosphoinositide-3-kinase regulatory subunit 5)
- PLP1 (proteolipid protein 1)
- PNKD (PNKD metallo-beta-lactamase domain containing)
- PNKP (polynucleotide kinase 3'-phosphatase)
- PNPT1 (polyribonucleotide nucleotidyltransferase 1)
- POLG (DNA polymerase gamma, catalytic subunit)
- PRRT2 (proline rich transmembrane protein 2)
- PTS (6-pyruvoyltetrahydropterin synthase)
- PURA (purine rich element binding protein A)
- QDPR (quinoid dihydropteridine reductase)
- SCN2A (sodium voltage-gated channel alpha subunit 2)
- SCN8A (sodium voltage-gated channel alpha subunit 8)
- SETX (senataxin)
- SIK1 (salt inducible kinase 1)
- SLC25A22 (solute carrier family 25 member 22)
- SLC25A42 (solute carrier family 25 member 42)
- SLC2A1 (solute carrier family 2 member 1)
- SLC30A9 (solute carrier family 30 member 9)
- SPR (sepiapterin reductase)
- ST3GAL5 (ST3 beta-galactoside alpha-2,3-sialyltransferase 5)
- STXBP1 (syntaxin binding protein 1)
- SUOX (sulfite oxidase)
- SYT1 (synaptotagmin 1)
- TOR1A (torsin family 1 member A)
- TRIM8 (tripartite motif containing 8)
- TTF1 (transcription termination factor 1)
- TUBB4A (tubulin beta 4A class IVa)
- WWTR1 (WW domain containing transcription regulator 1)
- XPA (XPA, DNA damage recognition and repair factor)
- XPR1 (xenotropic and polytropic retrovirus receptor 1)
